microRNA set: PDE4DIP
Species: Homo sapiens
Database: miEAA, NPInter mature

microRNAs (133):
- hsa-miR-30d-3p
- hsa-miR-488-3p
- hsa-miR-3163
- hsa-miR-195-3p
- hsa-miR-517-5p
- hsa-miR-455-3p
- hsa-miR-548e-3p
- hsa-miR-527
- hsa-miR-1224-3p
- hsa-miR-28-3p
- hsa-miR-297
- hsa-miR-647
- hsa-miR-628-3p
- hsa-miR-1248
- hsa-miR-130a-3p
- hsa-miR-1256
- hsa-miR-548d-3p
- hsa-miR-338-3p
- hsa-miR-196a-3p
- hsa-miR-4293
- hsa-miR-520g-3p
- hsa-miR-218-1-3p
- hsa-miR-410-3p
- hsa-miR-2909
- hsa-miR-191-3p
- hsa-miR-2355-5p
- hsa-miR-3148
- hsa-miR-96-3p
- hsa-miR-1253
- hsa-miR-1178-3p
- hsa-miR-570-3p
- hsa-miR-545-3p
- hsa-miR-93-3p
- hsa-miR-3162-5p
- hsa-miR-571
- hsa-miR-544a
- hsa-miR-409-3p
- hsa-miR-411-3p
- hsa-miR-3129-5p
- hsa-miR-301a-3p
- hsa-miR-106b-3p
- hsa-miR-604
- hsa-miR-505-3p
- hsa-miR-32-3p
- hsa-miR-875-3p
- hsa-miR-3175
- hsa-miR-30b-3p
- hsa-miR-199a-3p
- hsa-miR-337-3p
- hsa-miR-454-3p
- hsa-miR-379-3p
- hsa-miR-511-5p
- hsa-miR-130b-3p
- hsa-miR-634
- hsa-miR-3190-5p
- hsa-miR-106a-3p
- hsa-miR-20a-3p
- hsa-miR-708-3p
- hsa-miR-548o-3p
- hsa-miR-3139
- hsa-miR-1305
- hsa-miR-4252
- hsa-miR-3074-3p
- hsa-miR-144-3p
- hsa-miR-15b-3p
- hsa-miR-548f-3p
- hsa-miR-20b-3p
- hsa-miR-142-3p
- hsa-miR-548c-3p
- hsa-miR-519e-3p
- hsa-miR-329-3p
- hsa-miR-509-3p
- hsa-miR-922
- hsa-miR-2116-3p
- hsa-miR-518a-3p
- hsa-miR-548x-3p
- hsa-miR-548n
- hsa-miR-766-3p
- hsa-miR-4254
- hsa-miR-200a-3p
- hsa-miR-301b-3p
- hsa-miR-873-5p
- hsa-miR-515-3p
- hsa-miR-2113
- hsa-miR-4270
- hsa-miR-370-3p
- hsa-miR-3149
- hsa-miR-3126-3p
- hsa-miR-154-3p
- hsa-miR-199b-3p
- hsa-miR-135a-3p
- hsa-miR-380-3p
- hsa-miR-26a-1-3p
- hsa-miR-103a-2-5p
- hsa-miR-33a-3p
- hsa-miR-190b-5p
- hsa-miR-526b-3p
- hsa-miR-622
- hsa-miR-30c-1-3p
- hsa-miR-648
- hsa-miR-141-3p
- hsa-miR-3122
- hsa-miR-222-3p
- hsa-miR-450b-3p
- hsa-miR-508-3p
- hsa-miR-4295
- hsa-miR-421
- hsa-miR-519d-3p
- hsa-miR-548a-3p
- hsa-miR-759
- hsa-miR-603
- hsa-miR-33b-3p
- hsa-miR-3187-3p
- hsa-miR-938
- hsa-miR-377-3p
- hsa-miR-19a-3p
- hsa-miR-652-3p
- hsa-miR-1284
- hsa-miR-19b-1-5p
- hsa-miR-1299
- hsa-miR-466
- hsa-miR-487a-3p
- hsa-miR-1323
- hsa-miR-520h
- hsa-miR-670-5p
- hsa-miR-218-2-3p
- hsa-miR-548t-5p
- hsa-miR-17-3p
- hsa-miR-26a-2-3p
- hsa-miR-362-3p
- hsa-miR-4260
- hsa-miR-16-2-3p
- hsa-miR-190a-5p
